# Hereditary type 1 neuropathy

Organism: Homo sapiens
Source: Enrichr library Rare Diseases AutoRIF ARCHS4 Predictions
Set type: genes associated with a disease
Resource: https://amp.pharm.mssm.edu/geneshot/

Genes (200):
MGAT4B, PRKACA, CAPNS1, SCARB2, NAGLU, TSPAN9, ARHGEF10L, MAP4, ANAPC2, ACAP3, AGPAT3, DCTN1, TOM1L2, LAMP1, SCAF1, GAS7, MGAT1, ZC3H7B, DNAJB2, PLXNB2, CHMP4B, MTSS2, SBNO2, MYO1C, NOMO1,
GSN, GBF1, ACSL1, ADIPOR2, ZSWIM8, BOK, TGOLN2, PPP6R2, PPP1R12C, LRP1, EPHX1, APP, AKT1, RALGDS, ABR, SLC12A4, TBC1D9B, ABCD1, CIC, SH3BP5L, RXRA, MAOB, FURIN, INF2, NOP9,
FLOT1, PDXK, GAK, H6PD, MAP7D1, ANKRD52, ARL8A, NCOR2, PXDC1, SQSTM1, PKD1, NFE2L1, ZDHHC5, RAB35, MPRIP, EPAS1, TNS2, CLSTN3, GPR107, GABARAPL1, MAPKAPK2, GNS, SPTAN1, PPARD, PI4KA,
AGAP3, SORT1, BCL2L2, CRAT, LSS, MAPK8IP3, OGDH, SIRPA, ACADVL, SPTBN1, OGFR, RAB11FIP5, ARHGEF11, IQSEC1, KIF1C, PLEKHM2, CEP170B, LRP10, PFKFB3, TMEM127, TAOK2, SBF1, RAB5B, LASP1, PC,
FAM168B, ITPK1, DNAJC5, ISY1-RAB43, TPCN1, TJP2, TMBIM1, SLC39A7, POR, CNOT12, CUEDC1, GNB1, NOMO2, RRBP1, TMEM63B, TIMP2, ATP2A2, YWHAG, SUPT6H, NUCB1, MINK1, PLD3, RUSC2, GLUD1, APLP2,
TFE3, ARHGAP35, TP53INP2, ATXN7L3, LDHD, GRINA, RAB5C, PPP3R1, CTIF, CLIP2, PTPN23, HDLBP, CENPB, MRAS, NPTN, C6orf89, PICALM, TOLLIP, PACSIN2, SEC61A1, OPTN, IL13RA1, TMEM184B, DENND5A, ALDH4A1,
LYNX1, LAMB2, ADD1, SPRYD3, ARHGEF2, KIF13A, KLC2, KLF9, NCS1, TNS3, WDTC1, SPSB1, ZER1, THRA, GRN, PNPLA6, UPF1, WBP2, EPB41L3, MFN2, PIP5K1C, FAM168A, IGF2R, PSAP, CDC42BPB,
MAPRE3, CAMTA2, IGSF8, CD81, TEF, ZCCHC24, SMG5, PPP1R9B, GDI1, NACC2, DAB2IP, ZBTB47, ATG9A, SH3PXD2A, TOM1, ATRN, ABCA2, GAA, NDST1, ILRUN, PRNP, SDF4, SKI, ATN1, CLPTM1
